congenital brain dysgenesis due to glutamine synthetase deficiency
Homo sapiens, GenCC gene-disease validity submissions

Identifier: MONDO:0012393

Genes (1):
- GLUL (glutamate-ammonia ligase): moderate (autosomal recessive, Ambry Genetics); moderate (autosomal recessive, ClinGen) PMID:5336023 PMID:16267323; strong (autosomal recessive, Labcorp Genetics (formerly Invitae)) PMID:16267323 PMID:21353613; supportive (autosomal recessive, Orphanet) PMID:16267323; 2 more
